Organism: Arabidopsis thaliana
Source: Gene Ontology annotations
Aspect: molecular function
Evidence codes: IBA biological aspect of ancestor; IDA direct assay

Genes annotated directly (6):
- BRU6 (Auxin-responsive GH3 family protein): enables, IDA PMID:15659623
- DFL1 (Auxin-responsive GH3 family protein): enables, IDA PMID:15659623; IBA
- GH3.3 (Auxin-responsive GH3 family protein): enables, IDA PMID:15659623
- GH3.4 (Auxin-responsive GH3 family protein): enables, IDA PMID:15659623
- WES1 (Auxin-responsive GH3 family protein): enables, IDA PMID:15659623; IBA
- GH3.17 (Auxin-responsive GH3 family protein): enables, IDA PMID:15659623

GO term: indole-3-acetic acid amido synthetase activity
Catalysis of the reaction: indole-3-acetic acid + an amino acid = an indole-3-acetic acid amide conjugate.
Identifier: GO:0010279
Synonyms: IAA amido synthetase activity; IAA amino acid conjugate synthetase activity; IAA amino acid synthetase activity
Parent terms: is a acid-amino acid ligase activity
